# photosensitive trichothiodystrophy 1

Organism: Xenopus laevis
Source: Alliance of Genome Resources disease annotations
Evidence codes: IEA electronic annotation

A photosensitive trichothiodystrophy that has material basis in homozygous or compound heterozygous mutation in the ERCC2 gene on chromosome 19q13.32.

Associated genes (1):
- ercc2.L (excision repair cross-complementation group 2 L homeolog): implicated via orthology, IEA based on ERCC2 (Hsa)

Identifier: DOID:0111873
Synonyms: Congenital Ichthyosis with Trichothiodystrophy; ICHTHYOSIFORM ERYTHRODERMA WITH HAIR ABNORMALITY AND MENTAL AND GROWTH RETARDATION; trichothiodystrophy type 1; TTD1; TTDP
Parent terms: is a autosomal recessive disease; is a intellectual disability; is a ichthyosis; is a ectodermal dysplasia; is a photosensitive trichothiodystrophy; is a nail disease; is a hair disease
